Organism: Bos taurus
Source: Gene Ontology annotations
Aspect: biological process
Evidence codes: IEA electronic annotation; ISS sequence or structural similarity

Genes annotated directly (3):
- DNMT1 (DNA methyltransferase 1): involved in, ISS
- HLTF (helicase like transcription factor): involved in, IEA
- UHRF1 (ubiquitin like with PHD and ring finger domains 1): involved in, ISS

GO term: chromosomal DNA methylation maintenance following DNA replication
The process that maintains methylated cytosine in newly synthesized DNA following DNA replication. After the establishment of novel DNA methylation marks, the newly created patterns must be faithfully transmitted by maintenance DNA methyltransferases during cell division.
Identifier: GO:0141119
Synonyms: DNA methylation maintenance following cell division; DNA methylation maintenance following DNA replication; genome methylation maintenance following DNA replication
Parent terms: is a chromatin organization
